Organism: Mus musculus
Source: Gene Ontology annotations
Aspect: biological process
Evidence codes: IGI genetic interaction

Genes annotated directly (2):
- Hey1 (hairy/enhancer-of-split related with YRPW motif 1): involved in, IGI with Hey2 PMID:15107403
- Hey2 (hairy/enhancer-of-split related with YRPW motif 2): involved in, IGI with UniProtKB:Q9WV93 PMID:15107403

GO term: umbilical cord morphogenesis
The process in which the anatomical structures of the umbilical cord are generated and organized. The umbilical cord is an organ or embryonic origin consisting of the 2 umbilical arteries and the one umbilical vein. The umbilical cord connects the cardiovascular system of the fetus to the mother via the placenta.
Identifier: GO:0036304
Parent terms: is a anatomical structure morphogenesis; part of umbilical cord development
